Organism: Gallus gallus
Source: Gene Ontology annotations
Aspect: molecular function
Evidence codes: IBA biological aspect of ancestor; IEA electronic annotation

Genes annotated directly (2):
- PTPN4 (protein tyrosine phosphatase, non-receptor type 4): enables, IEA
- AKAP5 (A-kinase anchoring protein 5): enables, IBA

Further genes annotated to more specific terms (18):
- DLG1 (discs large MAGUK scaffold protein 1)
- DLG2 (discs large MAGUK scaffold protein 2)
- DLG3 (discs large MAGUK scaffold protein 3)
- HOMER1 (homer scaffolding protein 1)
- HOMER2 (homer scaffolding protein 2)
- HOMER3 (homer scaffolding protein 3)
- IGSF11 (immunoglobulin superfamily member 11)
- MAP1A (microtubule associated protein 1A)
- NEDD4 (NEDD4 E3 ubiquitin protein ligase)
- NETO1 (neuropilin and tolloid like 1)
- NETO2 (neuropilin and tolloid like 2)
- NSF (N-ethylmaleimide sensitive factor, vesicle fusing ATPase)
- OSGIN1 (oxidative stress induced growth inhibitor 1)
- SHANK2 (SH3 and multiple ankyrin repeat domains 2)
- SHANK3 (SH3 and multiple ankyrin repeat domains 3)
- SHISA6 (shisa family member 6)
- SLC9A3R1 (SLC9A3 regulator 1)
- SQSTM1 (sequestosome 1)

GO term: glutamate receptor binding
Binding to a glutamate receptor.
Identifier: GO:0035254
Parent terms: is a signaling receptor binding
Child terms with annotated genes: ionotropic glutamate receptor binding (13); G protein-coupled glutamate receptor binding (5)
